microRNA set: NR2C1
Species: Homo sapiens
Database: miEAA, NPInter mature

microRNAs (22):
- hsa-miR-142-3p
- hsa-miR-185-3p
- hsa-miR-186-3p
- hsa-miR-190a-5p
- hsa-miR-190b-5p
- hsa-miR-208a-3p
- hsa-miR-208b-3p
- hsa-miR-299-3p
- hsa-miR-320b
- hsa-miR-320c
- hsa-miR-320d
- hsa-miR-323a-3p
- hsa-miR-4306
- hsa-miR-431-3p
- hsa-miR-4429
- hsa-miR-4644
- hsa-miR-494-3p
- hsa-miR-499a-3p
- hsa-miR-543
- hsa-miR-643
- hsa-miR-7-2-3p
- hsa-miR-924
